microRNA set: nucleoside metabolic process (GO:0009116)
Species: Homo sapiens
Database: miEAA, GO Annotations indirect mature

microRNAs (22):
hsa-miR-7114-5p hsa-miR-24-3p hsa-let-7a-5p hsa-miR-4284 hsa-miR-7977 hsa-let-7c-5p hsa-miR-193b-3p hsa-miR-1295a hsa-miR-26a-1-3p hsa-miR-378a-3p hsa-let-7e-5p hsa-miR-769-3p hsa-miR-574-5p hsa-miR-4778-5p hsa-miR-484 hsa-miR-26b-5p hsa-miR-335-5p hsa-miR-134-3p hsa-miR-26a-2-3p hsa-miR-124-3p hsa-miR-148b-3p hsa-let-7b-5p
